Premature Aging Syndrome
Homo sapiens, Harmonizome dataset DisGeNET Gene-Disease Associations

Link: https://www.disgenet.org/browser/0/1/0/C0231341
Set type: disease
Association: gene-disease associations curated from genetic association studies
Measurement: genetic association by data aggregation from genome-wide association and other genetic association studies

Genes (131):
- A1CF (APOBEC1 complementation factor)
- ADCYAP1 (adenylate cyclase activating polypeptide 1)
- AGTR2 (angiotensin II receptor type 2)
- ANGPTL2 (angiopoietin like 2)
- APOE (apolipoprotein E)
- APP (amyloid beta precursor protein)
- APTX (aprataxin)
- AR (androgen receptor)
- ASIP (agouti signaling protein)
- ASPA (aspartoacylase)
- ASPM (assembly factor for spindle microtubules)
- ATG5 (autophagy related 5)
- ATM (ATM serine/threonine kinase)
- BANF1 (barrier to autointegration nuclear assembly factor 1)
- BCL2 (BCL2 apoptosis regulator)
- BLM (BLM RecQ like helicase)
- BMAL1 (basic helix-loop-helix ARNT like 1)
- BMI1 (BMI1 proto-oncogene, polycomb ring finger)
- BRCA1 (BRCA1 DNA repair associated)
- BUB1B (BUB1 mitotic checkpoint serine/threonine kinase B)
- C3 (complement C3)
- CASP2 (caspase 2)
- CAT (catalase)
- CAV1 (caveolin 1)
- CDKN1A (cyclin dependent kinase inhibitor 1A)
- CDKN2A (cyclin dependent kinase inhibitor 2A)
- CFDP1 (chromatin remodeling protein CFDP1)
- CHMP1B (charged multivesicular body protein 1B)
- CISD2 (CDGSH iron sulfur domain 2)
- CLOCK (clock circadian regulator)
- COMMD3-BMI1 (COMMD3-BMI1 readthrough)
- CSH1 (chorionic somatomammotropin hormone 1)
- CSH2 (chorionic somatomammotropin hormone 2)
- CUL4A (cullin 4A)
- CYLD (CYLD lysine 63 deubiquitinase)
- CYP27A1 (cytochrome P450 family 27 subfamily A member 1)
- DKC1 (dyskerin pseudouridine synthase 1)
- DPP4 (dipeptidyl peptidase 4)
- EFEMP1 (EGF-like fibulin extracellular matrix protein 1)
- EIF4G2 (eukaryotic translation initiation factor 4 gamma 2)
- ELK1 (ETS transcription factor ELK1)
- ELN (elastin)
- EMD (emerin)
- ENOSF1 (enolase superfamily member 1)
- EPHB2 (EPH receptor B2)
- ERCC2 (ERCC excision repair 2, TFIIH core complex helicase subunit)
- ERCC3 (ERCC excision repair 3, TFIIH core complex helicase subunit)
- ERCC4 (ERCC excision repair 4, endonuclease catalytic subunit)
- ERCC6 (ERCC excision repair 6, chromatin remodeling factor)
- ERCC8 (ERCC excision repair 8, CSA ubiquitin ligase complex subunit)
- EXOSC2 (exosome component 2)
- EXT1 (exostosin glycosyltransferase 1)
- FGF1 (fibroblast growth factor 1)
- FGF23 (fibroblast growth factor 23)
- FOXO3 (forkhead box O3)
- FOXP3 (forkhead box P3)
- FUS (FUS DNA/RNA binding protein)
- G6PD (glucose-6-phosphate dehydrogenase)
- GEMIN4 (gem nuclear organelle associated protein 4)
- GLO1 (glyoxalase I)
- GUSB (glucuronidase beta)
- H1-4 (H1.4 linker histone, cluster member)
- HSPA9 (heat shock protein family A (Hsp70) member 9)
- HTRA2 (HtrA serine peptidase 2)
- IGF1 (insulin like growth factor 1)
- IGFBP3 (insulin like growth factor binding protein 3)
- IKBKG (inhibitor of nuclear factor kappa B kinase regulatory subunit gamma)
- IL1A (interleukin 1 alpha)
- IL1B (interleukin 1 beta)
- KCNH4 (potassium voltage-gated channel subfamily H member 4)
- KCNH8 (potassium voltage-gated channel subfamily H member 8)
- KL (klotho)
- LBR (lamin B receptor)
- LMNA (lamin A/C)
- LPA (lipoprotein(a))
- MAPK1 (mitogen-activated protein kinase 1)
- MDM2 (MDM2 proto-oncogene)
- MECP2 (methyl-CpG binding protein 2)
- MMP9 (matrix metallopeptidase 9)
- MUC1 (mucin 1, cell surface associated)
- MYOD1 (myogenic differentiation 1)
- NCOR2 (nuclear receptor corepressor 2)
- NFE2L2 (NFE2 like bZIP transcription factor 2)
- NHP2 (NHP2 ribonucleoprotein)
- PIN1 (peptidylprolyl cis/trans isomerase, NIMA-interacting 1)
- POLG (DNA polymerase gamma, catalytic subunit)
- PPARGC1A (PPARG coactivator 1 alpha)
- PSMD2 (proteasome 26S subunit ubiquitin receptor, non-ATPase 2)
- PYCR1 (pyrroline-5-carboxylate reductase 1)
- RAD51 (RAD51 recombinase)
- RBBP4 (RB binding protein 4, chromatin remodeling factor)
- RECQL4 (RecQ like helicase 4)
- RECQL5 (RecQ like helicase 5)
- ROBO3 (roundabout guidance receptor 3)
- ROPN1L (rhophilin associated tail protein 1 like)
- RUNX2 (RUNX family transcription factor 2)
- SCT (secretin)
- SENP6 (SUMO specific peptidase 6)
- SERPINE1 (serpin family E member 1)
- SFRP1 (secreted frizzled related protein 1)
- SIRT1 (sirtuin 1)
- SIRT2 (sirtuin 2)
- SIRT6 (sirtuin 6)
- SLC3A2 (solute carrier family 3 member 2)
- SMURF2 (SMAD specific E3 ubiquitin protein ligase 2)
- SNAI2 (snail family transcriptional repressor 2)
- SOD1 (superoxide dismutase 1)
- SOD2 (superoxide dismutase 2)
- SOD3 (superoxide dismutase 3)
- SOX2 (SRY-box transcription factor 2)
- SPNS1 (SPNS lysolipid transporter 1, lysophospholipid)
- SPRTN (SprT-like N-terminal domain)
- SRF (serum response factor)
- SRSF5 (serine and arginine rich splicing factor 5)
- TBPL1 (TATA-box binding protein like 1)
- TERF2 (telomeric repeat binding factor 2)
- TFAM (transcription factor A, mitochondrial)
- TH (tyrosine hydroxylase)
- TMEM201 (transmembrane protein 201)
- TNMD (tenomodulin)
- TOP3A (DNA topoisomerase III alpha)
- TP53 (tumor protein p53)
- TP63 (tumor protein p63)
- TUSC2 (tumor suppressor 2, mitochondrial calcium regulator)
- TWNK (twinkle mtDNA helicase)
- VCP (valosin containing protein)
- VDR (vitamin D receptor)
- WRN (WRN RecQ like helicase)
- WRNIP1 (WRN helicase interacting protein 1)
- XPO1 (exportin 1)
- ZMPSTE24 (zinc metallopeptidase STE24)
